MIDEAS (Homo sapiens): relations recorded in curated interaction databases

MIDEAS interacts with AR (IntAct/BioGRID) [PMID 33640491, 35785414]; AVL9 (IntAct/BioGRID) [PMID 26496610]; CCNA2 (IntAct/BioGRID) [PMID 26186194, 26496610, 28514442, 33961781]; CDK2 (IntAct/BioGRID) [PMID 26496610]; CDV3 (BioGRID) [PMID 22939629]; CLTA (IntAct/BioGRID) [PMID 26496610]; CLTB (IntAct/BioGRID) [PMID 26496610]; DNTTIP1 (IntAct/BioGRID) [PMID 21258344, 26344197, 26496610, 35271311, 35831314]; DPM1 (IntAct/BioGRID) [PMID 26496610]; EIF2AK2 (IntAct/BioGRID) [PMID 26496610]; ELAVL1 (BioGRID) [PMID 19322201]; ELF5 (IntAct/BioGRID) [PMID 35140242]; EN1 (IntAct/BioGRID) [PMID 35140242]; EPB41L3 (IntAct/BioGRID) [PMID 26496610]; EPB41L5 (IntAct/BioGRID) [PMID 26496610]; ERG (IntAct/BioGRID) [PMID 35140242]; ESR1 (IntAct/BioGRID) [PMID 21182205, 33731348]; ESR2 (IntAct) [PMID 21182203]; FEV (IntAct/BioGRID) [PMID 35140242]; FHIP1B (IntAct) [PMID 34882091]; FOXL1 (IntAct/BioGRID) [PMID 35140242]; GATA2 (IntAct/BioGRID) [PMID 35140242]; GATA3 (IntAct/BioGRID) [PMID 35140242]; GCM1 (IntAct/BioGRID) [PMID 35140242]; GNAS (IntAct/BioGRID) [PMID 26496610].
MIDEAS interacts with GNS (BioGRID) [PMID 35831314]; H2AC4 (BioGRID) [PMID 27248496]; H2AC8 (BioGRID) [PMID 27248496]; H2BC10 (BioGRID) [PMID 34079125]; H2BC21 (BioGRID) [PMID 35271311]; H2BC4 (BioGRID) [PMID 34079125]; H2BC6 (BioGRID) [PMID 34079125]; H2BC7 (BioGRID) [PMID 34079125]; H2BC8 (BioGRID) [PMID 34079125]; H3-3A (BioGRID) [PMID 36089195]; H3-3B (BioGRID) [PMID 36089195]; H3C1 (IntAct/BioGRID) [PMID 29568061, 36089195]; H3C10 (IntAct/BioGRID) [PMID 29568061, 36089195]; H3C11 (IntAct/BioGRID) [PMID 29568061, 36089195]; H3C12 (IntAct/BioGRID) [PMID 29568061, 36089195]; H3C2 (IntAct/BioGRID) [PMID 29568061, 36089195]; H3C3 (IntAct/BioGRID) [PMID 29568061, 36089195]; H3C4 (IntAct/BioGRID) [PMID 29568061, 36089195]; H3C6 (IntAct/BioGRID) [PMID 29568061, 36089195]; H3C7 (IntAct/BioGRID) [PMID 29568061, 36089195]; H3C8 (IntAct/BioGRID) [PMID 29568061, 36089195]; H4C1 (BioGRID) [PMID 30804502]; H4C11 (BioGRID) [PMID 30804502]; H4C12 (BioGRID) [PMID 30804502]; H4C13 (BioGRID) [PMID 30804502].
MIDEAS interacts with H4C14 (BioGRID) [PMID 30804502]; H4C15 (BioGRID) [PMID 30804502]; H4C16 (BioGRID) [PMID 30804502]; H4C2 (BioGRID) [PMID 30804502]; H4C3 (BioGRID) [PMID 30804502]; H4C4 (BioGRID) [PMID 30804502]; H4C5 (BioGRID) [PMID 30804502]; H4C6 (BioGRID) [PMID 30804502]; H4C8 (BioGRID) [PMID 30804502]; H4C9 (BioGRID) [PMID 30804502]; HDAC1 (IntAct/BioGRID) [PMID 21258344, 23752268, 26496610, 28514442, 33961781, 35271311 and 1 more]; HDAC2 (IntAct/BioGRID) [PMID 21258344, 23752268, 26496610, 26949739, 35271311, 35831314]; HNF1B (IntAct/BioGRID) [PMID 35140242]; HNF4A (IntAct/BioGRID) [PMID 35140242]; KLF3 (IntAct/BioGRID) [PMID 35140242]; LHX3 (IntAct/BioGRID) [PMID 35140242]; MAPK14 (IntAct/BioGRID) [PMID 20936779, 26186194, 28514442, 33961781]; MDC1 (IntAct/BioGRID) [PMID 29656893]; MYC (IntAct/BioGRID) [PMID 21150319, 29467282, 36424410]; MYCN (BioGRID) [PMID 35013218]; MYH9 (IntAct/BioGRID) [PMID 26496610]; MYOD1 (IntAct/BioGRID) [PMID 35140242]; NDUFA10 (IntAct/BioGRID) [PMID 26496610]; NFIA (IntAct/BioGRID) [PMID 35140242]; NFIB (IntAct/BioGRID) [PMID 35140242].
MIDEAS interacts with NFIC (IntAct/BioGRID) [PMID 35140242]; NFIX (IntAct/BioGRID) [PMID 35140242]; NUP35 (BioGRID) [PMID 32344865]; NUP43 (BioGRID) [PMID 37689310]; OBSL1 (BioGRID) [PMID 31343991]; PAX2 (IntAct/BioGRID) [PMID 35140242]; PAX6 (IntAct/BioGRID) [PMID 35140242]; PAX7 (IntAct/BioGRID) [PMID 35140242]; PAX8 (IntAct/BioGRID) [PMID 35140242]; PAX9 (IntAct/BioGRID) [PMID 35140242]; PDLIM5 (BioGRID) [PMID 22939629]; PFKM (IntAct/BioGRID) [PMID 26496610]; PPP4R2 (IntAct/BioGRID) [PMID 26496610]; PTMA (BioGRID) [PMID 35271311]; RAD51 (IntAct/BioGRID) [PMID 26496610]; RAF1 (BioGRID) [PMID 36244648]; RIGI (BioGRID) [PMID 32513696]; RNF113A (BioGRID) [PMID 35819319]; RPA1 (BioGRID) [PMID 24332808]; RPA2 (BioGRID) [PMID 24332808]; RPA3 (BioGRID) [PMID 24332808]; SEC16A (IntAct/BioGRID) [PMID 26496610]; SH3KBP1 (BioGRID) [PMID 19531213]; SLC16A11 (IntAct) [PMID 28666119]; SNRNP40 (BioGRID) [PMID 37689310].
MIDEAS interacts with SNX12 (BioGRID) [PMID 35271311]; SOX17 (IntAct/BioGRID) [PMID 35140242]; SOX2 (IntAct/BioGRID) [PMID 28794006, 35140242]; SOX9 (IntAct/BioGRID) [PMID 35140242]; SP7 (IntAct/BioGRID) [PMID 35140242]; SSU72 (BioGRID) [PMID 35831314]; TBR1 (IntAct/BioGRID) [PMID 35140242]; TBXT (IntAct/BioGRID) [PMID 35140242]; TEAD1 (IntAct/BioGRID) [PMID 35140242]; TFAP4 (BioGRID) [PMID 19505873]; TIPARP (BioGRID) [PMID 35439318]; TLE3 (BioGRID) [PMID 37689310]; TLX1 (IntAct/BioGRID) [PMID 35140242]; TLX2 (IntAct/BioGRID) [PMID 35140242]; TLX3 (IntAct/BioGRID) [PMID 35140242]; TRERF1 (IntAct/BioGRID) [PMID 26496610, 33961781]; TRIM27 (IntAct/BioGRID) [PMID 26496610]; TRIP13 (IntAct/BioGRID) [PMID 26496610]; USP11 (IntAct/BioGRID) [PMID 26496610]; VIRMA (BioGRID) [PMID 29507755]; WWP2 (BioGRID) [PMID 31048545]; ZC3H3 (IntAct/BioGRID) [PMID 26496610]; ZMYM3 (IntAct/BioGRID) [PMID 26496610]; ZNF330 (BioGRID) [PMID 34079125].
MIDEAS is in a complex with DNTTIP1 (IntAct/CORUM) [PMID 14681455, 21258344, 25653165, 32591534]; HDAC1 (IntAct/CORUM) [PMID 14681455, 21258344, 25653165, 32591534]; HDAC2 (IntAct/CORUM) [PMID 14681455, 21258344, 25653165, 32591534].